Set: amniocyte
Species: Homo sapiens
Database: Enrichr library Tissue Protein Expression from ProteomicsDB
Set type: proteins with high abundance in a cell line or tissue by mass spectrometry
Resource: https://www.proteomicsdb.org/

Genes (301):
GFRA1, UNC80, ATAD5, KCNJ5, PDGFC, TESPA1, LIPE, DNAI1, MET, NCOA2, TTC22, ZNF770, RETREG2, OTOP2, BTBD16, CLN3, PMFBP1, ST3GAL6, PTPN18, THUMPD2, BMPER, LAMA1, GPR19, CCNF, UBE3B,
SLC24A3, MAMDC2, GLMP, SLC5A3, IL36A, KIAA0408, ENTPD3, ADRA2A, TGFB2, TFPI2, NEURL4, TNIP1, MORC4, ATP13A3, SHISA2, CLSTN2, PLEKHA6, ANAPC4, ATP1A4, TGM6, FBN2, COL11A1, CDH6, PHYHIPL, MYO16,
PIEZO1, SERPINE1, CYP4A22, RPGRIP1L, TEX26, GREM1, LRRN4, PATE1, SEMG1, NOVA2, DCBLD2, SEMA3C, COL19A1, CASP2, HGF, MXRA5, JUNB, PRAME, SLITRK4, FBN3, COL5A2, CCDC24, TMEM127, ZNF142, TUBGCP3,
BIRC8, CD101, AANAT, ZBTB41, LCOR, LATS1, EGR4, EDIL3, LDLR, BMP1, DKK3, IGFBPL1, SLIT3, CRB2, NCBP3, EZH2, CA5A, PLAU, STC2, ASH1L, FNDC1, ULBP2, COL4A5, CLSTN3, OLFML2B,
ACAP3, FAT1, PIK3IP1, NMBR, MKX, SPRY3, SLC25A37, MAGEB6, ANXA2P2, TNFRSF10B, SH3GL2, DPP10, RYR3, MAD2L2, AMOT, FEZ2, PPP2R3C, GAL3ST1, NARF, UGCG, ST6GAL1, LOX, HOXB5, ATP8A1, TCN2,
FBXW9, SMPD1, GJD2, MEX3D, INHBA, SPOCK2, CCN1, CCL2, TXNDC16, VNN3P, GJA1, KCNMA1, ATP8B1, DCHS2, OR5AC2, KIF26A, UQCRFS1P1, SEMA3F, AMIGO2, CTAGE1, SHLD1, SLC9A3, KIF18A, GNPTG, VSX1,
AREG, PABIR3, VEGFC, TRO, FRAS1, ATP6V0A4, CACNG7, SPON2, HTR1D, EPHA2, PIM1, LETM2, TMEM218, CHPF2, IDS, GFRAL, ASIC1, MSLN, CFAP263, SPHKAP, OGFRL1, CDK17, USF3, SST, BMP4,
CBX2, TMPRSS11F, MMP1, DHFR, ASTN2, CEP85L, NPRL3, NEK1, MLH1, DCDC2, EXT2, NEBL, JPT1, SEMA3A, PCDH10, COL8A1, MYEF2, FAM181A, CCDC80, GDF6, NLRP7, XRCC2, ZNF888, ZNF652, TTYH3,
ADAM17, PAK6, CAPSL, OR51F2, AFP, ARVCF, PLXNA3, ADAMTS14, RIMBP3, TRIM66, ZNF32, LTBP3, NUSAP1, PTPRR, ASAP1, HABP4, SLC12A6, KIR2DL4, GPRC5A, XYLT2, WDHD1, HMGA2, ANKRD42, IMPDH1, FSTL3,
ZNF462, GRID2, SPOCK1, LRRC73, ITGB8, PRSS35, TRPM1, MGAT5, JAG1, TNFRSF11B, UBE2E3, TWSG1, PKIA, MXRA8, ANGPTL4, CHRD, PDE4A, CALHM1, RBIS, MFSD6L, LOXL2, CPA4, CXCL1, ITM2C, CCN2,
BMP10, CTC1, MAGI1, CCN3, XIRP2, SLF1, PRSS23, NCOA3, RET, COQ10B, MNS1, HSBP1, LOXL4, OR14K1, FOXQ1, SERINC1, MMP12, RNF7, C7orf57, SEMG2, PAPLN, FGF19, CAMKK2, GRAMD1A, ADAMTSL4,
SCG5, LAMC2, SOST, CHRM1, RXFP1, TMEM106B, ZNF469, OR13C8, PRR19, LRCH1, NUMBL, CYTL1, THAP5, TMEM131, LGI2, LMBRD1, IL10RA, CYP11B1, CRIM1, EXT1, DYNLT4, PLAT, TFPI, TMEM132A, FER1L6,
SPINK6
